microRNA set: GO0046718 viral entry into host cell
Species: Homo sapiens
Database: miEAA, miRWalk GO mature

microRNAs (19):
hsa-let-7a-5p, hsa-let-7b-5p, hsa-miR-106b-5p, hsa-miR-124-3p, hsa-miR-1260b, hsa-miR-142-3p, hsa-miR-155-5p, hsa-miR-192-5p, hsa-miR-196a-5p, hsa-miR-215-5p, hsa-miR-23b-3p, hsa-miR-26a-5p, hsa-miR-26b-5p, hsa-miR-32-5p, hsa-miR-324-3p, hsa-miR-423-5p, hsa-miR-615-3p, hsa-miR-661, hsa-miR-769-3p
